Actinidia deliciosa: curated Gene Ontology annotations
Source: UniProt-GOA
Evidence codes: EXP inferred from experiment; IDA direct assay; IEP expression pattern; IPI physical interaction; ISS sequence or structural similarity

activation of immune response (biological process, GO:0002253)
- P85524 (Kirola): involved in, IDA PMID:21309790

alcohol metabolic process (biological process, GO:0006066)
- AT17 (Alcohol acyltransferase 17): involved in, ISS
- AT1 (Alcohol acyltransferase 1): involved in, IDA PMID:21450321
- AT9 (Alcohol acyltransferase 9): involved in, IDA PMID:21450321

cellular detoxification (biological process, GO:1990748)
- pKIWI503 (Metallothionein-like protein type 3): involved in, ISS

fruit ripening, climacteric (biological process, GO:0009836)
- AT17: involved in, IEP PMID:21450321; involved in, ISS
- AT1: involved in, IEP PMID:21450321
- AT9: involved in, IEP PMID:21450321

response to ethylene (biological process, GO:0009723)
- AT17: involved in, IEP PMID:21450321; involved in, ISS
- AT1: involved in, IEP PMID:21450321
- AT9: involved in, IEP PMID:21450321

1-aminocyclopropane-1-carboxylate synthase activity (molecular function, GO:0016847)
- O80334 (1-aminocyclopropane-1-carboxylate synthase): enables, ISS

acyltransferase activity (molecular function, GO:0016746)
- AT17: enables, ISS
- AT1: enables, IDA PMID:21450321
- AT9: enables, IDA PMID:21450321

cysteine-type endopeptidase activity (molecular function, GO:0004197)
- A5HII1 (Actinidain): enables, ISS

cysteine-type endopeptidase inhibitor activity (molecular function, GO:0004869)
- Q6TPK4 (Cysteine proteinase inhibitor 1): enables, IDA PMID:19885843

pectinesterase activity (molecular function, GO:0030599)
- P85076 (Pectinesterase): enables, EXP PMID:17932919

protein binding (molecular function, GO:0005515)
- tlp (Thaumatin-like protein): enables, IPI with UniProtKB:P79085 PMID:24642375

extracellular region (cellular component, GO:0005576)
- Q6TPK4: located in, ISS
